Transcription factor: TCF21 (transcription factor 21)
Species: Homo sapiens
Database: ChEA3, GTEx co-expression library
Content: the 300 genes whose expression follows the factor's most closely across GTEx samples

Co-expressed genes (300):
TBX4, EFCC1, TARID, NKD2, A2M, NDNF, SFTA1P, FGFR4, OR7E47P, TBX2, INMT, AGER, ADGRL2, TMEM100, ECEL1P2, ADAMTS8, WNT2, ACVRL1, PLEKHH2, SLIT2, VEGFD, IL15RA, COL6A6, FCN3, COX4I2,
BMP5, IGSF10, GRK5, MS4A15, PCAT19, MACF1, LUM, RGCC, RBMS2, LTK, LINC01169, LINC00922, GPRC5A, CCDC68, TCIM, TFPI, PHEX, GGTLC1, CALCRL, PCDH12, MFAP4, CCDC102B, STARD8, EMP2, EPAS1,
FOXF1, DOCK6, PTPRB, FENDRR, SFTA2, VIPR1, COL6A5, LINC02016, NBL1, TRPC6, TEK, SLCO2A1, HYAL2, WNT3A, SHROOM4, FOLR1, RAMP3, CLEC1A, CEMIP2, ADGRF5, RIPOR1, MAMDC2, FMO2, RTKN2, EMILIN1,
RSPO4, GPC3, BTN3A3, PARP14, EXOC3L1, GBP4, KANK3, PALD1, STING1, ARSI, ENG, CAVIN2, IL7R, UBA7, RASIP1, RHOJ, ITGA1, PCDH17, GSDMD, PLEKHG2, PKIG, BMPR2, TAMALIN, OLFML1, BCL6B,
TBX2-AS1, SMAD6, GIMAP8, NCKAP5, ARAP3, TFEC, ARGLU1, TEAD2, SLC6A4, LDB2, MICA, DISP1, PDGFRA, LPCAT1, MED4-AS1, IL33R, APOL1, HDAC7, ANKRD29, RBMS1, TMEM44, ROBO4, HGF, FGD5, MEIS1,
CDH5, FAM162B, HECW2, CDC25B, PEAK1, SFTPB, LBH, CPA3, ICAM1, CYP2B7P, EDNRA, GATA2, PTPN1, IL4R, CFLAR, ACP5, XAF1, TNFRSF14, PITPNM2, IL18BP, TNXB, SLC39A8, MYO15B, NAPSA, SFTPD,
ADGRD1, KITLG, CD4, CASS4, ODF2L, EGFL7, GIMAP5, GNA14, CLIC2, TMEM204, FHOD1, DRAM1, TBX5, RNF145, LINC02898, DCHS1, DTD1, OLR1, QSOX1, MINDY4, TRIOBP, TMSB15A, SH2D3C, IFI27, LRRN4,
SLC34A2, HLA-DRB1, CDC37, GTF2A1, ECSCR, MARCO, SULT1C4, DAPK1, MRC2, PODXL, PARP12, PIEZO1, TERF2, C3orf36, SLFN11, SCN7A, C7, CD93, PTPN12, PEX10, MSR1, AKAP13, LRRC32, HOXB4, HSPA12B,
TBC1D2B, WWC3, MIR4635, CAMKMT, GALNT18, PIEZO2, LINC01290, MOXD1, PPME1, SFTPA1, GBP3, GLIS2, A2M-AS1, MTHFD2P1, SLC4A1AP, ROS1, STOM, PTGIR, BTN3A1, SCGB3A2, GSAP, WSB1, HIC1, TTC28, ATMIN,
PSTK, TAL1, DELE1, AOC3, TNFSF10, LMBRD2, DLC1, TOX2, AQP1, ARGLU1-DT, DENND2A, SAT1, HLA-F, SFTPC, SFTPA2, PTGER1, TMEM74B, CDK2, LCMT1, HOTAIRM1, INPPL1, TIE1, HTRA3, PPFIBP1, TMEM255B,
MSN, CCDC25, HOXB3, SLU7, CDH11, TNFAIP2, ADAMTSL2, FAM111A, ADRB1, TSPAN4, LAMA5, TSHZ3, LAMC3, NOTCH4, TSN, TIMP3, FBXO45, RNF20, OLA1, PACERR, SPAST, USP30, NIF3L1, IDO1, STAB1,
RHOC, KCNS3, BAMBI, SSC5D, WARS1, SCGB1A1, PEX16, CTSH, POP7, SERPING1, PIK3CB, RPL13AP17, USP5, IL1R1, ADAMTSL3, ADAM19, SAMD9L, WDR20, PMS2, SRGAP3-AS2, PAG1, PITHD1, ETS1, CCNL1, CEACAM6
